Organism: Rattus norvegicus
Source: Rat Genome Database disease ontology annotations
Evidence codes: ISO sequence orthology

Genes annotated directly (2):
- Nup93 (nucleoporin 93): ISO from OMIM; ISO from ClinVar PMID:25741868
- Bmp7 (bone morphogenetic protein 7): ISO from ClinVar PMID:25741868

Disease: nephrotic syndrome type 12
A familial nephrotic syndrome characterized by early childhood onset of steroid-resistant progressive renal failure with focal segmental glomerulosclerosis that has material basis in homozygous or compound heterozygous mutation in the NUP93 gene on chromosome 16q13.
Identifier: DOID:0080387
Synonyms: NPHS12; NUP93-RELATED CONDITION; NUP93-RELATED DISORDERS
Parent terms: is a autosomal recessive disease; is a familial nephrotic syndrome
